Gene set: pubarche
Species: Homo sapiens
Database: Harmonizome dataset GeneRIF Biological Term Annotations
Set type: biological term
Association: gene-biological term associations from literature-supported statements describing functions of genes
Measurement: association by literature curation

Genes (11):
- AKR1C3 (aldo-keto reductase family 1 member C3)
- CYP21A2 (cytochrome P450 family 21 subfamily A member 2)
- GNRHR (gonadotropin releasing hormone receptor)
- H19 (H19 imprinted maternally expressed transcript)
- IGF1R (insulin like growth factor 1 receptor)
- IGF2 (insulin like growth factor 2)
- IRS1 (insulin receptor substrate 1)
- MC4R (melanocortin 4 receptor)
- SERPINE1 (serpin family E member 1)
- SORBS1 (sorbin and SH3 domain containing 1)
- VDR (vitamin D receptor)
